regulation of RNA stability
Mus musculus, miEAA, miRPathDB GO Biological process mature

microRNAs (8):
mmu-miR-3080-3p, mmu-miR-222-3p, mmu-miR-532-5p, mmu-miR-1946b, mmu-miR-1a-3p, mmu-miR-511-5p, mmu-miR-206-3p, mmu-miR-3092-3p
